Organism: Danio rerio
Source: FishEnrichr library GO Biological Process 2018
Set type: genes annotated to a Gene Ontology biological process

Genes (52):
alx1, amotl1, ankrd6b, apela, b4galt1, cap1, cdc42, chd7, churc1, col18a1a, ctnnd1, cyt1, def6a, dkk1b, dscama, eaf1, eaf2, erbb2, foxc1a, foxc1b, foxd3, itgb1b, mmp17b, nrg2a, nusap1,
ovol1a, pbx4, pcdh18a, pdgfra, pdgfrb, prkci, ptges, rab11fip2, rhoab, sema3aa, sema3ab, sema3b, sema3c, sema3d, sema3e, sema3ga, sema3gb, sema3h, sema4ab, sema4ba, sema4bb, sgpl1, si:ch211-129c21, slc39a6, sox32,
wnt11, zeb2b

Gene list: radil
